# NAB2 (NGFI-A binding protein 2)

Organism: Homo sapiens
Source: TransmiR v3, literature

Repressed microRNAs (1):
- hsa-mir-142: PMID 23602969
